epithelial cell proliferation involved in mammary gland duct elongation
Mus musculus, Gene Ontology annotations

The multiplication or reproduction of mammary gland branch epithelial cells, resulting in the elongation of the branch. The mammary gland branch differs from the bud in that it is not the initial curved portion of the outgrowth.

Identifier: GO:0060750
Parent terms: is a mammary gland epithelial cell proliferation; part of branch elongation involved in mammary gland duct branching
Aspect: biological process
Evidence codes: IDA direct assay; IMP mutant phenotype

Genes annotated directly (5):
- Areg (amphiregulin): acts upstream of or within, IMP (occurs in mammary gland duct) PMID:17369357
- Esr1 (estrogen receptor 1 (alpha)): acts upstream of or within, IMP (occurs in mammary gland epithelium) PMID:12021201
- Med1 (mediator complex subunit 1): acts upstream of or within, IMP (occurs in mammary gland duct) PMID:15647257
- Tfap2c (transcription factor AP-2, gamma): acts upstream of or within, IMP (occurs in mammary gland duct) PMID:20131354
- Wnt5a (WNT family member 5A): acts upstream of or within, IDA (occurs in mammary gland duct) PMID:17898001
